methyl-branched fatty acid metabolic process
Bos taurus, Gene Ontology annotations

The chemical reactions and pathways involving methyl-branched fatty acids, aliphatic monocarboxylic acids with methyl branches on the main chain.

Identifier: GO:0097089
Synonyms: methyl-branched fatty acid metabolism
Parent terms: is a fatty acid metabolic process
Child terms with annotated genes: phytanic acid metabolic process (2)
Aspect: biological process
Evidence codes: IEA electronic annotation

Genes annotated directly (2):
- HACL1 (2-hydroxyacyl-CoA lyase 1): involved in, IEA
- SLC27A2 (solute carrier family 27 member 2): involved in, IEA

Further genes annotated to more specific terms (1):
ABCD3
